# GOMF_PHOSPHORIC_ESTER_HYDROLASE_ACTIVITY

Organism: Mus musculus
Source: MSigDB 2026.2.Mm, GO molecular function

phosphoric ester hydrolase activity

Members (351):
Acp1, Acp2, Acp3, Acp4, Acp5, Acp6, Acp7, Adprm, Akp3, Alpi, Alpl, Alppl2, Angel1, Angel2, Apex1, Apex2, Aptx, Armt1, Atp1a1, Bckdk, Bpnt1, Bpnt2, Car3, Ccl5, Ccr1,
Ccr1l1, Cdc14a, Cdc14b, Cdc25a, Cdc25b, Cdc25c, Cdkn3, Cnp, Cpped1, Ctdnep1, Ctdp1, Ctdsp1, Ctdsp2, Ctdspl, Ctdspl2, Dusp1, Dusp10, Dusp11, Dusp12, Dusp13a, Dusp13b, Dusp14, Dusp15, Dusp16, Dusp18,
Dusp19, Dusp2, Dusp21, Dusp22, Dusp23, Dusp26, Dusp28, Dusp29, Dusp3, Dusp4, Dusp5, Dusp6, Dusp7, Dusp8, Dusp9, Dxo, Enoph1, Enpp1, Enpp2, Enpp3, Enpp6, Enpp7, Ephx2, Epm2a, Eya1,
Eya2, Eya3, Eya4, Fan1, Fbp1, Fbp2, Ficd, Fig4, G6pc1, G6pc2, G6pc3, Gde1, Gdpd1, Gdpd2, Gdpd3, Gdpd4, Gdpd5, Gm45837, Gna11, Gnaq, Gnas, Gnb1, Gpcpd1, Gpld1, Hddc2,
Hddc3, Hdhd2, Hmox1, Htt, Ilkap, Impa1, Impa2, Inpp1, Inpp4a, Inpp4b, Inpp5a, Inpp5b, Inpp5d, Inpp5e, Inpp5f, Inpp5j, Inpp5k, Inppl1, Lck, Lhpp, Lpin1, Lpin2, Lpin3, Mdp1, Minpp1,
Mppe1, Mpped1, Mpped2, Mtm1, Mtmr1, Mtmr14, Mtmr2, Mtmr3, Mtmr4, Mtmr6, Mtmr7, Nanp, Napepld, Nit1, Noct, Nt5c, Nt5c1a, Nt5c1b, Nt5c2, Nt5c3, Nt5c3b, Nt5dc1, Nt5dc2, Nt5dc3, Nt5e,
Nt5m, Ocrl, Pald1, Pank4, Pde10a, Pde11a, Pde1a, Pde1b, Pde1c, Pde3a, Pde3b, Pde4a, Pde4b, Pde4c, Pde4d, Pde5a, Pde6a, Pde6b, Pde6c, Pde6d, Pde6g, Pde6h, Pde7a, Pde7b, Pde8a,
Pde8b, Pde9a, Pdp1, Pdp2, Pdxp, Pfkfb1, Pfkfb2, Pfkfb3, Pfkfb4, Pgam5, Pgp, Phlpp1, Phlpp2, Phospho1, Phospho2, Phpt1, Pip4p1, Pip4p2, Plcb1, Plcb2, Plcb3, Plcb4, Plcd1, Plcd3, Plcd4,
Plce1, Plcg1, Plcg2, Plch1, Plch2, Plcl1, Plcl2, Plcxd1, Plcxd2, Plcxd3, Plcz1, Pld1, Pld2, Pld3, Pld4, Pld6, Plpp1, Plpp2, Plpp3, Plpp4, Plpp5, Plpp6, Plpp7, Plppr1, Plppr2,
Plppr3, Plppr4, Plppr5, Pnkp, Pon1, Pon3, Pp2d1, Ppa1, Ppa2, Ppef1, Ppef2, Ppm1a, Ppm1b, Ppm1d, Ppm1e, Ppm1f, Ppm1g, Ppm1h, Ppm1j, Ppm1k, Ppm1l, Ppm1m, Ppm1n, Ppp1ca, Ppp1cb,
Ppp1cc, Ppp1r12a, Ppp1r3a, Ppp1r3b, Ppp1r3c, Ppp1r3d, Ppp1r3e, Ppp2ca, Ppp2cb, Ppp2r1a, Ppp2r2a, Ppp2r3d, Ppp3ca, Ppp3cb, Ppp3cc, Ppp3r1, Ppp4c, Ppp5c, Ppp6c, Pptc7, Prune1, Psph, Pten, Ptk2, Ptp4a1,
Ptp4a2, Ptp4a3, Ptpa, Ptpdc1, Ptpmt1, Ptpn1, Ptpn11, Ptpn12, Ptpn13, Ptpn14, Ptpn18, Ptpn2, Ptpn21, Ptpn22, Ptpn23, Ptpn3, Ptpn4, Ptpn5, Ptpn6, Ptpn7, Ptpn9, Ptpra, Ptprb, Ptprc, Ptprd,
Ptpre, Ptprf, Ptprg, Ptprh, Ptprj, Ptprk, Ptprm, Ptprn2, Ptpro, Ptprq, Ptprr, Ptprs, Ptprt, Ptpru, Ptprz1, Pudp, Pxylp1, Ripk1, Rngtt, Rpap2, Sacm1l, Samhd1, Sgms1, Sgms2, Sgpp1,
Sgpp2, Smpd1, Smpd2, Smpd3, Smpd4, Smpd5, Smpdl3a, Smpdl3b, Ssh1, Ssh2, Ssh3, Ssu72, Styxl2, Synj1, Synj2, Tab1, Tdp1, Tdp2, Thnsl2, Tigar, Timm50, Tns2, Tpte, Tulp2, Ubash3b,
Ublcp1

Exact source: GO:0042578
